Structure: P11
Species: Caenorhabditis elegans
Database: Alliance of Genome Resources curated wild-type expression
Description: Postembryonic blast cells for ventral cord motorneurons, ventral hypodermis, vulva, male preanal ganglion; ventral hypodermis in L1
Identifier: WBbt:0004410
Parent terms: is a ventral cord blast cell

Genes expressed here (40):
- apr-1 (Adenomatous polyposis coli protein;Adenomatous polyposis coli protein-related protein 1): (Nematoda Life Stage, immunohistochemistry) PMID:10766743
- ceh-20 (Homeobox protein ceh-20): (Nematoda Life Stage, in situ reporter) PMID:15750187
- cul-2 (Cullin-2): (Nematoda Life Stage, immunohistochemistry) PMID:10587644
- cwn-1 (Protein Wnt-1): (Nematoda Life Stage, RNA in situ) PMID:21653614
- cye-1 (G1/S-specific cyclin-E): (Nematoda Life Stage, immunohistochemistry) PMID:12606285
- daf-12 (Nuclear hormone receptor HR3;Nuclear hormone receptor family member daf-12): (Nematoda Life Stage, in situ reporter) PMID:10859169
- daf-3 (Smad protein daf-3): (Nematoda Life Stage, in situ reporter) PMID:9334330
- dpy-19 (C-mannosyltransferase dpy-19): (Nematoda Life Stage, in situ reporter) PMID:11023868
- dpy-7 (Cuticle collagen dpy-7): (Nematoda Life Stage, in situ reporter) PMID:9121480
- egl-18 (Putative transcription factor egl-18): (Nematoda Life Stage, in situ reporter) PMID:14975731
- egl-20 (Protein Wnt): (Nematoda Life Stage, RNA in situ) PMID:21653614
- elt-3 (Transcription factor elt-3): (Nematoda Life Stage, immunohistochemistry) PMID:10191044
- eor-1 (C2H2-type domain-containing protein;Zinc finger protein): (Nematoda Life Stage, in situ reporter) PMID:12130541
- eor-2 (EOR-2): (Nematoda Life Stage, in situ reporter) PMID:12130541
- ets-4 (Transcription factor ets-4): (Nematoda Life Stage, in situ reporter) PMID:11175356
- hbl-1 (C2H2-type domain-containing protein;Hunchback-like protein): (Nematoda Life Stage, in situ reporter) PMID:12737800; (Nematoda Life Stage, in situ reporter) PMID:9917360
- hlh-3 (Helix-loop-helix protein 3): (Nematoda Life Stage, in situ reporter) PMID:18586090
- let-502 (Rho-associated protein kinase let-502): (Nematoda Life Stage, in situ reporter) PMID:10208747
- let-70 (Ubiquitin-conjugating enzyme E2 2): (Nematoda Life Stage, in situ reporter) PMID:8670823
- lin-14 (Protein lin-14): (Nematoda Life Stage, immunohistochemistry) PMID:2922060
- lin-17 (Frizzled-4): (Nematoda Life Stage, in situ reporter) PMID:16631156
- lin-39 (Homeobox protein lin-39): (Nematoda Life Stage, in situ reporter) PMID:16412617
- lpr-1 (Lipocalin domain-containing protein;Lipocln_cytosolic_FA-bd_dom domain-containing protein): (Nematoda Life Stage, in situ reporter) PMID:19269285
- mab-5 (Homeobox protein mab-5): (Nematoda Life Stage, immunohistochemistry) PMID:8103754
- mig-5 (Segment polarity protein dishevelled homolog mig-5): (Nematoda Life Stage, in situ reporter) PMID:16899238
- mir-57 (ncRNA): (Nematoda Life Stage, in situ reporter) PMID:20824072
- nhr-25 (Nuclear hormone receptor family member nhr-25): (Nematoda Life Stage, in situ reporter) PMID:10772806
- nhr-40 (Nuclear hormone receptor family member nhr-40): (Nematoda Life Stage, in situ reporter) PMID:16920335
- plx-1 (Sema domain-containing protein): (Nematoda Life Stage, in situ reporter) PMID:11959816
- plx-2 (Plexin-2): (Nematoda Life Stage, in situ reporter) PMID:22197242; (Nematoda Life Stage, in situ reporter) PMID:17507686
- pry-1 (Axin-like protein pry-1): (Nematoda Life Stage, in situ reporter) PMID:12023307
- psa-3 (Transcriptional coregulator psa-3): (Nematoda Life Stage, in situ reporter) PMID:16824957
- qua-1 (Protein qua-1): (Nematoda Life Stage, in situ reporter) PMID:16502424
- ref-2 (Zinc finger transcription factor ref-2): (Nematoda Life Stage, in situ reporter) PMID:23586691; (Nematoda Life Stage, in situ reporter) PMID:17244357; 1 more
- unc-40 (Netrin receptor unc-40): (Nematoda Life Stage, in situ reporter) PMID:8861903
- unc-6 (Netrin unc-6): (Nematoda Life Stage, in situ reporter) PMID:20382828; (Nematoda Life Stage, in situ reporter) PMID:8562088
- unc-73 (CRAL-TRIO domain-containing protein;DH domain-containing protein;Rho guanine nucleotide exchange factor 26;Triple functional domain protein): (Nematoda Life Stage, in situ reporter) PMID:9529254; (Nematoda Life Stage, in situ reporter) PMID:16140983
- unc-83 (KASH domain-containing protein;Nuclear migration protein unc-83): (Nematoda Life Stage, immunohistochemistry) PMID:11748140
- vab-15 (Homeobox protein vab-15): (Nematoda Life Stage, in situ reporter) PMID:11333230
- wrt-8 (Warthog protein 8 N-product): (Nematoda Life Stage, in situ reporter) PMID:10523520
